Organism: Macaca mulatta
Source: Gene Ontology annotations
Aspect: cellular component
Evidence codes: IBA biological aspect of ancestor; IEA electronic annotation

Genes annotated directly (3):
- KLHL15 (kelch like family member 15): part of, IEA; IBA | colocalizes with, IEA
- ARIH1: colocalizes with, IEA
- YWHAH (tyrosine 3-monooxygenase/tryptophan 5-monooxygenase activation protein eta): colocalizes with, IEA

Genes annotated directly: part of, IBA (26):
- KLHL29 (kelch like family member 29)
- LOC114674464
- KBTBD3 (kelch repeat and BTB domain containing 3)
- KLHL11 (kelch like family member 11)
- F6XRN0
- KCTD10 (potassium channel tetramerization domain containing 10)
- KLHL26 (kelch like family member 26)
- KLHL30 (kelch like family member 30)
- KLHL5 (kelch like family member 5)
- KLHL28 (kelch like family member 28)
- KLHL6 (kelch like family member 6)
- KBTBD12 (kelch repeat and BTB domain containing 12)
- KCTD5 (potassium channel tetramerization domain containing 5)
- ELOB (elongin B)
- KLHL17 (kelch like family member 17)
- IVNS1ABP (influenza virus NS1A binding protein)
- KLHL4 (kelch like family member 4)
- KLHL35 (kelch like family member 35)
- KLHL18 (kelch like family member 18)
- KLHL38 (kelch like family member 38)
- CCIN (calicin)
- KLHL27 (kelch like family member 27)
- KLHL23 (kelch like family member 23)
- KLHL10 (kelch like family member 10)
- KLHL1 (kelch like family member 1)
- KLHL32 (kelch like family member 32)

Genes annotated directly: part of, IEA (11):
- ARMC5 (armadillo repeat containing 5)
- GLMN (glomulin, FKBP associated protein)
- KBTBD13 (kelch repeat and BTB domain containing 13)
- KBTBD6 (kelch repeat and BTB domain containing 6)
- KLHL12 (kelch like family member 12)
- KLHL22 (kelch like family member 22)
- RBX1 (ring-box 1)
- RHOBTB2 (Rho related BTB domain containing 2)
- SCARF2 (scavenger receptor class F member 2)
- SPOP (speckle type BTB/POZ protein)
- SPOPL (speckle type BTB/POZ protein like)

Genes annotated directly: part of, IBA; IEA (18):
CUL3, ENC1, GAN, KBTBD2, KBTBD7, KBTBD8, KCTD13, KCTD17, KLHL20, KLHL21, KLHL25, KLHL40, KLHL41, KLHL42, KLHL8, KLHL9, LZTR1, TNFAIP1

Genes annotated directly: part of, IEA; IBA (5):
KEAP1 KLHL7 KLHL2 KLHL3 KLHL13

GO term: Cul3-RING ubiquitin ligase complex
A ubiquitin ligase complex in which a cullin from the Cul3 subfamily and a RING domain protein form the catalytic core; substrate specificity is conferred by a BTB-domain-containing protein.
Identifier: GO:0031463
Synonyms: BC3B complex; BCR3 complex; CDL3 complex; CRL3 complex; cullin-RING ligase 3
Parent terms: is a cullin-RING ubiquitin ligase complex
